Organism: Homo sapiens
Source: miEAA, miRTarBase mature

microRNAs (30):
hsa-miR-143-3p, hsa-miR-1296-5p, hsa-miR-151b, hsa-miR-4753-5p, hsa-miR-29b-3p, hsa-miR-877-3p, hsa-miR-148a-5p, hsa-miR-184, hsa-miR-3678-5p, hsa-miR-708-5p, hsa-let-7g-5p, hsa-miR-4517, hsa-miR-137-3p, hsa-miR-149-5p, hsa-miR-126-3p, hsa-miR-124-3p, hsa-miR-744-5p, hsa-miR-92b-5p, hsa-miR-423-3p, hsa-miR-29a-3p, hsa-miR-203a-3p, hsa-miR-612, hsa-miR-7845-5p, hsa-miR-302b-3p, hsa-miR-151a-5p,
hsa-let-7b-5p, hsa-miR-21-5p, hsa-miR-6768-3p, hsa-miR-29c-3p, hsa-miR-2861

microRNA set: AKT2
